GO term: pentose-phosphate shunt
Species: Canis lupus familiaris
Database: Gene Ontology annotations
Description: The metabolic process in which glucose-6-phosphate is oxidized to form carbon dioxide (CO2) and ribulose 5-phosphate, coupled to reduction of NADP+ to NADPH; ribulose 5-P then enters a series of reactions that can yield biosynthetic precursors (ribose-5-phosphate and erythrose-4-phosphate) and glycolytic intermediates (fructose-6-phosphate and glyceraldehyde-3-phosphate).
Identifier: GO:0006098
Synonyms: hexose monophosphate pathway; pentose phosphate pathway; pentose phosphate shunt; pentose-phosphate pathway
Parent terms: is a NADPH regeneration; is a glucose 6-phosphate metabolic process
Child terms with annotated genes: pentose-phosphate shunt, oxidative branch (4); pentose-phosphate shunt, non-oxidative branch (5)
Aspect: biological process
Evidence codes: IEA electronic annotation

Genes annotated directly: involved in, IEA (11):
- G6PD (glucose-6-phosphate dehydrogenase)
- H6PD (hexose-6-phosphate dehydrogenase/glucose 1-dehydrogenase)
- PGD (phosphogluconate dehydrogenase)
- PGLS (6-phosphogluconolactonase)
- PRPS2 (phosphoribosyl pyrophosphate synthetase 2)
- RBKS (ribokinase)
- RPE (ribulose-5-phosphate-3-epimerase)
- RPIA (ribose 5-phosphate isomerase A)
- SHPK (sedoheptulokinase)
- TALDO1 (transaldolase 1)
- TKT (transketolase)
